primary hyperoxaluria type 1
Xenopus tropicalis, Alliance of Genome Resources disease annotations

A primary hyperoxaluria characterized by failure to transaminate glyoxylate resulting in accumulation of calcium oxalate in various tissues that has material basis in homozygous or compound heterozygous mutation in the AGXT gene on chromosome 2q37.3.

Identifier: DOID:0111670
Synonyms: alanine-glyoxylate aminotransferase deficiency; glycolic aciduria; Hepatic AGT Deficiency; HP1; Oxalosis 1; oxalosis I
Parent terms: is a primary hyperoxaluria
Evidence codes: IEA electronic annotation

Associated genes (1):
- agxt (alanine--glyoxylate and serine-- pyruvate aminotransferase): implicated via orthology, IEA based on AGXT (Hsa), Agxt (Dme), Agxt (Mmu)
